Organism: Homo sapiens
Source: Harmonizome dataset Reactome Pathways 2014
Set type: pathway

Genes (70):
MEN1, JUNB, PPP1CA, CGN, NEDD8, SKI, SERPINE1, UCHL5, PPP1R15A, F11R, PMEPA1, FURIN, TFDP1, MYC, PRKCZ, SKIL, E2F5, PARP1, CCNT2, PARD6A, XPO1, UBE2M, NCOR2, CDK8, FKBP1A,
CCNC, CCNT1, TFDP2, CDK9, SP1, SMAD4, SMAD7, PPP1CC, ZFYVE9, TGIF1, PPM1A, TGIF2, UBE2D3, BAMBI, STRAP, PPP1CB, CDKN2B, RHOA, RBL1, TGFB1, TGFBR1, USP9X, SMURF2, UBA52, TGFBR2,
RNF111, PARD3, STUB1, UBB, HDAC1, WWTR1, NEDD4L, ARHGEF18, NCOR1, E2F4, SMAD2, UBE2D1, UBC, RPS27A, USP15, SMAD3, CBL, MTMR4, SMURF1, TRIM33

Set: Signaling by TGF-beta Receptor Complex in Cancer
Link: http://www.reactome.org/PathwayBrowser/#/R-HSA-3304351
